GO term: JUN kinase activity
Species: Danio rerio
Database: Gene Ontology annotations
Description: Catalysis of the reaction: JUN + ATP = JUN phosphate + ADP. This reaction is the phosphorylation and activation of members of the JUN family, a gene family that encodes nuclear transcription factors.
Identifier: GO:0004705
Synonyms: JNK
Parent terms: is a MAP kinase activity
Aspect: molecular function
Evidence codes: IBA biological aspect of ancestor

Genes annotated directly (2):
- mapk8b (mitogen-activated protein kinase 8b): enables, IBA
- mapk9 (mitogen-activated protein kinase 9): enables, IBA
